Organism: Mus musculus
Source: Gene Ontology annotations
Aspect: molecular function
Evidence codes: IBA biological aspect of ancestor; IDA direct assay; IEA electronic annotation; ISO sequence orthology

Genes annotated directly (3):
- Ambn (ameloblastin): enables, IEA
- Amelx (amelogenin, X-linked): enables, IBA; ISO; IEA
- Enam (enamelin): enables, IDA PMID:24603688; IBA

GO term: structural constituent of tooth enamel
The action of a molecule that contributes to the structural integrity of tooth enamel.
Identifier: GO:0030345
Parent terms: is a extracellular matrix structural constituent conferring compression resistance
